GOBP_REGULATION_OF_LYMPHOCYTE_APOPTOTIC_PROCESS
Homo sapiens, MSigDB 2026.2.Hs, GO biological process

regulation of lymphocyte apoptotic process

Exact source: GO:0070228

Members (41):
- ADAM8 (ADAM metallopeptidase domain 8)
- ARG2 (arginase 2)
- AURKB (aurora kinase B)
- BBC3 (BCL2 binding component 3)
- BCL10 (BCL10 immune signaling adaptor)
- BCL6 (BCL6 transcription repressor)
- BIRC7 (baculoviral IAP repeat containing 7)
- BMP4 (bone morphogenetic protein 4)
- BTK (Bruton tyrosine kinase)
- CCL5 (C-C motif chemokine ligand 5)
- CD274 (CD274 molecule)
- CD3G (CD3 gamma subunit of T-cell receptor complex)
- CD74 (CD74 molecule)
- FADD (Fas associated via death domain)
- FNIP1 (folliculin interacting protein 1)
- FOXP1 (forkhead box P1)
- IDO1 (indoleamine 2,3-dioxygenase 1)
- IL10 (interleukin 10)
- IL2 (interleukin 2)
- IRS2 (insulin receptor substrate 2)
- JAK3 (Janus kinase 3)
- LGALS16 (galectin 16)
- LGALS3 (galectin 3)
- LGALS9 (galectin 9)
- LGALS9B (galectin 9B)
- LGALS9C (galectin 9C)
- MIF (macrophage migration inhibitory factor)
- NOC2L (NOC2 like nucleolar associated transcriptional repressor)
- ORMDL3 (ORMDL sphingolipid biosynthesis regulator 3)
- PERP (p53 apoptosis effector related to PMP22)
- PIP (prolactin induced protein)
- PRELID1 (PRELI domain containing 1)
- PRKCQ (protein kinase C theta)
- PRKD2 (protein kinase D2)
- PTCRA (pre T cell antigen receptor alpha)
- RIPK3 (receptor interacting serine/threonine kinase 3)
- RORC (RAR related orphan receptor C)
- ST3GAL1 (ST3 beta-galactoside alpha-2,3-sialyltransferase 1)
- TP53 (tumor protein p53)
- TSC22D3 (TSC22 domain family member 3)
- ZC3H8 (zinc finger CCCH-type containing 8)
